Organism: Caenorhabditis elegans
Source: WormEnrichr library PPI Hubs BioGRID 2018
Set type: interaction partners of the named gene

Genes (14):
- asah-1 (Acid ceramidase subunit beta)
- asp-1 (Aspartic protease 1)
- C05C10.5 (Cytochrome P450;USH2A;uncharacterized protein)
- C06A6.2 (MADF domain-containing protein;WH2 domain-containing protein)
- col-81 (Nematode cuticle collagen N-terminal domain-containing protein)
- csn-5 (COP9 signalosome complex subunit 5)
- F25D1.5 (DeHydrogenases, Short chain)
- flh-1 (FLYWCH transcription factor 1)
- glp-1 (glp-1/Notch intracellular domain)
- ima-2 (Importin subunit alpha-2)
- ima-3 (Importin subunit alpha-3)
- lst-1 (Lateral signaling target 1 protein)
- par-5 (14-3-3 domain-containing protein;14-3-3-like protein 1)
- sma-9 (Transcription factor sma-9)

Set: lag-1
